# D341Med

Organism: Homo sapiens
Source: Harmonizome dataset DepMap CRISPR Gene Dependency
Set type: cell line
Association: gene-cell line associations by sensitivity of cell line to gene knockdown
Measurement: relative cell proliferation

Medulloblastoma cell line (Cancer Dependency Map)

Genes (348):
TBR1, OTX2, SEC24C, PHC2, LGALS7, TPPP, NEUROD1, PLBD1, NEUROG1, MR1, HLX, RASGEF1B, RFPL3, TRABD, MAGEA4, RALGPS2, BMP8A, ERICH5, OR2T8, KRTAP10-11, ZNF674, DND1, PRKX, OR10H2, SEBOX,
ADAMTS2, CXCR5, PCDH8, MEF2A, ANAPC7, HDAC2, CYP11B1, OR10G9, EGLN3, CSAG1, PDXDC1, SLC2A3, MNMIP1, DGLUCY, TREML2, OR10G4, WRAP73, CTRB1, CBARP, OR2M7, CCND2, CPEB3, RREB1, UBE2E1, ACOT4,
MTF2, OR2J3, PCGF3, H3-5, PGM5, IFNA1, IFNA21, PPY, KCNIP2, R3HDM4, VN1R4, TULP3, CYP2C8, PSMD10, MOSMO, TERT, H2BW1, CR1L, WSB1, ZNF705B, MDFI, FOXI2, KLHL29, H2BW2, SALL3,
ZNF746, BMI1, SAMD7, FAM162B, PSME2, CLIC4, UGT2B11, CPQ, ABTB2, USP21, OR10H1, PRB2, SPANXN1, OR2M5, TMEM178B, FRAT1, RND3, CEP120, PUM3, LMAN2, GPC6, FOXG1, OR10G2, TNF, ZCCHC2,
PROSER1, JMJD4, OR2T5, SHD, YIF1B, CCL3L3, NXPH3, CCDC77, BCOR, SPICE1, PLBD2, CIB4, OR13D1, TAS1R1, PCDHA7, KSR1, RBIS, CBS, SPATA31F1, LPA, OR2L5, HIF1AN, ARPC1A, OGFOD3, CHST6,
APOF, CHD7, NMRK2, CYP4B1, IFT122, MN1, CDH8, FUT4, ZNF629, TMC1, STARD3, PSME1, FAM161B, ARX, CYP4F11, OR6B3, FRAT2, YWHAQ, PIMREG, C3orf70, KPTN, LYZL4, RPL22L1, KRTAP9-9, SORD,
MDM4, WHAMM, TSPAN5, PLG, ZBTB18, CEP135, OR2M3, CCDC134, CREG1, DNAJB11, C1orf216, ZWILCH, H2BC14, TRMT10A, CORT, CPNE7, TMEM200C, C1QTNF9B, TBC1D31, OLFML2A, WFDC10B, ATG13, ZMYND15, ULBP2, OR2T27,
CYP4F12, DCT, MTCH1, SFTPD, RTL8A, OR7D4, SLC12A5, SNX21, PRG3, SOWAHD, OR2L3, MISP, AKR7A2, LMO3, CCDC106, OGG1, ZNF366, OR1L4, CACNA1H, OR5K1, ACVR1C, AP3S1, DCDC2, PEX5L, FBXO16,
ZNF446, PLIN3, SOBP, IGFBP7, USP22, RAET1L, DPP9, RMDN1, SFTPA2, ALPI, MPEG1, FANK1, PCDHB12, KRT33A, NUP37, CAMKK2, MMP23B, SFTPA1, PRR35, CCDC183, PDCD6, ADCY3, JARID2, SIGLEC12, MACIR,
BAG4, LYPLA2, DNAJC16, SDF2, ACP3, CABP5, CEP295, MTNR1B, C2CD4A, IGFBP4, CXCL1, SCAMP4, IFNA4, ETV1, TRPA1, IMPDH1, NAAA, OR13C4, SLC60A2, CST4, CIMIP5, HGFAC, CROCC, DNMT3A, TSSK4,
EGLN2, IZUMO4, LKAAEAR1, CATSPER2, MXRA7, CHGB, ZNF362, LTB, FAM174C, ACD, IFNA14, KDM4A, SSX1, POTEF, SLC35D1, ACVR2B, PHF7, RUNDC1, SLC16A1, TADA2B, SAPCD1, MYO18A, HLA-C, TMEM106A, LEFTY1,
CADM4, OR5K4, DDX19A, EMB, C2CD4B, ABCC3, FLYWCH2, CMPK2, TRIM61, PPP1CC, APOLD1, AOC3, LRRC46, SMAD4, SLC30A10, MRGPRX3, SPATA20, LEFTY2, PML, MBOAT7, SPATA31A7, KRT6A, SULT2A1, CDIN1, HES6,
SUPT20H, SGPL1, INAVA, SLX9, MUC20, MRGPRX4, KLF13, GATA5, MYH7, PRAMEF20, TNNT2, DDX19B, PTP4A2, HORMAD1, RTN3, GALNT18, LRRC37A3, MSC, CBLL1, TBCCD1, PIGB, RAET1G, SHMT1, ZNF546, ZXDA,
MAF1, MRGPRE, ZFP91, CNTNAP1, ABRAXAS2, H4C5, CLEC18B, KRTAP10-2, CTAG2, TRIM11, RFWD3, STEAP4, OR5AU1, TCF24, SPOCK2, SLC35G6, NXNL1, PLA2G12A, VKORC1L1, GDNF, TAF5L, H2BC3, PHACTR4

Link: https://depmap.org/portal/cell_line/ACH-000095
